COR-L23
Homo sapiens, Harmonizome dataset GDSC Cell Line Gene Expression Profiles

disease: carcinoma, large cell (Cell Line Ontology, CLO_0002585)

Set type: cell line
Association: gene-cell line associations by differential expression of gene across cell lines
Measurement: gene expression by microarray

High expression (97):
TEAD4 PARP11 TSPAN9 BACH1 RUVBL1 KISS1 NPAS2 PRMT5 NEDD4L RASSF8 PIK3R4 RYK PAEP TOP1 NETO2 MRPL3 SLC9A7 RPL23AP7 CNBP CHRNB1 RASA1 PALB2 SLC41A3 KRT33B UMPS
GNL3 GRPEL1 DKC1 AFG2B FUT8 CSTF2 MARCO PLAT PVT1 MMP9 GART SAV1 PJA1 LIPG ZXDC REN SSR3 PODXL MARK3 APBB2 COPG1 SRPX2 SLC35F2 NUP37 APEX2
FLNB DNAJC13 MRE11 KLF3 AIMP1 NUP155 ANO1 HBE1 KRAS ABCE1 DOCK9 BMAL2 KRT34 ABHD10 KCTD5 DUSP5 LONRF3 KRT75 DNMBP ITCH HBEGF TMOD3 FGD6 KRT33A BRIX1
GJA5 SERPINB1 MPI ESM1 AKAP12 HS3ST1 TAF1B UBA5 PRSS1 DAP UBFD1 GALK2 SMURF2 LAMA3 AVEN FGF13 ACP6 AQR CAB39 ANGEL1 WNT7A ASPH

Low expression (244):
ATP2B1, MARCHF2, ZNF235, FBXL15, SCAMP3, MYT1, AMHR2, ADAM12, HAUS5, TNFRSF4, SGTA, NPY5R, HIVEP3, GP1BA, SIGLEC8, COL5A2, HOXA5, DIRAS2, FUT7, ATRNL1, MGC2889, TM4SF4, GVINP1, JCHAIN, TAF13,
MUC3B, SLC15A1, SIRT2, HHAT, MAP3K3, HYMAI, SLC5A2, CLSPN, ABCB6, GIPC2, HTR2A, IL17A, TACR1, DNAJC4, MAN1A1, MXD3, GNG4, KLK15, LRRN3, LOC257152, FGF2, SPATA1, MBD3, BIN2, ASIC4,
ZNF446, GUCY1B2, CAMK4, FLT1, NENF, PTPRCAP, NSG1, LRTOMT, NRN1, ERN1, F5, SAA3P, BAD, SDHAF3, DAPK2, GABBR1, TTLL7, MAN1C1, ZNF37BP, H2AC17, VPS33A, BRSK2, ZNF442, PTPN22, SLC29A3,
RCN1, PECAM1, PLN, NAPA, GH1, SLC17A4, ALPG, NFKBIL1, CRYBA2, ACE2, YIPF3, TRPA1, IRX5, ETV2, RASSF4, PDYN, CYLC2, LIME1, SMAD9, LPAL2, SESN1, ZFYVE16, VAX2, CLEC3B, SCN1B,
KIAA0232, IL6, RORC, RGS9, ESR1, GRIK1, GABRR2, SLC45A2, CYP27A1, GH2, SLC10A2, ZNF407, MYF5, DPM3, ANO3, NCOA1, ATP9B, ZKSCAN7, CCDC92, TOR3A, KLRG1, FASTK, NPHS2, TLE5, B3GALT2,
ZNF480, PLEK, FSCN3, ZXDB, HESX1, ABO, NEU3, RIC3, MKRN3, PKNOX2, SHOX2, FZD10, ARHGDIG, ZNF189, HLA-DQA1, FKBP1B, DKFZP586I1420, VEGFD, SLC52A2, IL10, NUDT11, CABP2, TECTA, HOXB3, PIN1,
ELOVL2, PHEX, FAAH, SLITRK5, ZSWIM1, HOXA7, UAP1L1, SNTA1, AMPD1, ESS2, ARR3, GABRA5, ATP12A, IGFALS, SPAG11B, LYL1, REEP2, FOXL1, LALBA, ZNF132, MEGF9, TMPRSS5, MYO3A, GP2, ZFTRAF1,
CPT1A, PTMS, MAP2K6, GPR183, LHFPL6, HDAC4, EDF1, PTPN18, ARHGAP33, GRM6, ERCC8, IGHD, SNAPC3, TFDP3, TMUB2, DMXL1, ATP2B3, GABRA4, MAP2, CA3, SLC5A7, CMKLR2, TP53TG1, IDE, TMA7,
HGFAC, ZSCAN31, EIF5A2, LPAR3, GPR37L1, UNC119, VNN2, IRAG2, SCUBE2, CSN3, MFNG, SRF, CAPN6, CCNP, MAGEB1, ALDOAP2, ZFP37, CASKIN2, GRM4, KCND1, PDE6A, RAB35, ATOH1, SIGLEC1, FAM215A,
TRIM31, RBM23, CYP3A7, C8A, KCNK10, CCDC33, EVL, CTNND2, MXRA5, IFNAR2, PSG5, TLL1, TSNAX, HSD17B1, TRPC6, CBX2, PPP1R16B, PROP1, SCAND1
